Disease: Advanced breast cancer
Species: Homo sapiens
Database: DisGeNET, all sources
UMLS: C3495917
Class: Neoplastic Process

Score 0.1 to 0.3 (5):
CDK4 CYP19A1 ERBB2 ESR1 PIK3CA

Score below 0.1, mostly text-mined (146):
BRCA1, MTOR, PIK3CB, PIK3CD, PIK3CG, ABCB1, TP53, TBC1D9, PGR, VEGFA, AR, EGFR, MDM2, CD274, CDK6, CSF3, CYP17A1, DPYD, IGF1R, IL6, CXCL8, SMAD3, MAPT, MUC1, SLC26A4,
PRL, PTEN, SRC, SYK, TYMS, MPZL2, WWOX, MIR200B, MIR205, PARP1, JAG1, AKT1, XIAP, APP, BMI1, BRCA2, CD9, CEACAM5, CEACAM3, CEACAM7, COL11A2, CREBBP, CTNNB1, CYP2B6, CYP2C19,
CYP2D6, NQO1, EGF, EZH2, FASN, FOXF2, GATA3, GLS, GSTM1, GSTM2, GSTP1, HLA-DQA1, HLA-DRB1, HMGB3, HSF1, HSP90AA1, HTC2, IGFBP3, CCN1, IL2, KDR, KPNA2, KRT7, MAFD2, MAOA,
MDM4, MKI67, ABCC1, MSH3, MTHFR, NEU1, NF2, NFATC2, NME1, NOTCH3, OCA2, PRKN, PLAT, MED1, PSG2, RRM1, SOD2, SOX2, SPP1, TGFB1, TLR4, TOP2A, TP73, TPT1, TRAF2,
TWIST1, WNT1, TAM, NCOA1, RIPK2, KSR1, USP8, NEURL1, ARHGEF2, XPR1, KDM4A, HDAC9, MELK, ABCB6, TRIM28, TLR6, RASSF1, WIF1, SMUG1, SND1, RRM2B, CHST15, PIMREG, MYDGF, SLC2A4RG,
RHBDD2, MIB1, UBL5, ARHGEF28, IL25, LIN28A, PALB2, CD276, MAP1LC3B, ARHGAP24, MTDH, MIR107, MIR155, MIR21, MIR222, MIR326, MIR363, TEX46, HOTAIR, COMMD3-BMI1, LINC-ROR
